Organism: Mus musculus
Source: Gene Ontology annotations
Aspect: biological process
Evidence codes: IBA biological aspect of ancestor; IDA direct assay; IEA electronic annotation; IGI genetic interaction; IMP mutant phenotype; ISO sequence orthology; ISS sequence or structural similarity

Genes annotated directly (26):
- Ubb (ubiquitin B): acts upstream of or within, ISO PMID:17571083
- Mir451a (microRNA 451a): involved in, IMP PMID:30971389
- Tspan4 (tetraspanin 4): acts upstream of or within, IDA PMID:34048705
- Slc25a36 (solute carrier family 25, member 36): involved in, ISO
- Bcl2 (B cell leukemia/lymphoma 2): involved in, IDA PMID:9843949
- Tspan9 (tetraspanin 9): acts upstream of or within, IDA PMID:34048705; IMP PMID:34048705
- Slc25a33 (solute carrier family 25, member 33): involved in, ISO
- Mir451b (microRNA 451b): involved in, IMP PMID:30971389
- Sod2 (superoxide dismutase 2, mitochondrial): acts upstream of or within, IMP PMID:17367743
- Adora2a (adenosine A2a receptor): involved in, ISO; IEA
- Pank2 (pantothenate kinase 2): acts upstream of or within, IMP (occurs in neuron) PMID:22983956
- Ndufs4 (NADH:ubiquinone oxidoreductase core subunit S4): acts upstream of or within, IMP PMID:26712463
- Lipa (lipase A, lysosomal acid type): acts upstream of or within, IMP PMID:24287405
- Bco2 (beta-carotene oxygenase 2): involved in, IMP PMID:21106934
- Clic1 (chloride intracellular channel 1): acts upstream of or within, IDA PMID:19703605; IMP PMID:19703605
- Bax (BCL2-associated X protein): involved in, ISO
- Ndufs6 (NADH:ubiquinone oxidoreductase core subunit S6): acts upstream of or within, IMP PMID:33323934
- Tusc2 (tumor suppressor 2, mitochondrial calcium regulator): acts upstream of or within, IMP (occurs in leukocyte; occurs in peritoneal cavity) PMID:22513871; IMP PMID:24042119 | involved in, IBA
- Pid1 (phosphotyrosine interaction domain containing 1): involved in, IMP PMID:21080215; IEA
- Prkn (parkin RBR E3 ubiquitin protein ligase): involved in, IGI with Mul1 (occurs in primary neuron (sensu Teleostei)) PMID:24898855; IEA
- Ucp2 (uncoupling protein 2 (mitochondrial, proton carrier)): involved in, IMP PMID:22736029
- Smad3 (SMAD family member 3): involved in, ISO; IEA
- Dynll1 (dynein light chain LC8-type 1): acts upstream of or within, IMP PMID:34048705
- Mpv17: involved in, ISS; ISO
- Mul1 (mitochondrial ubiquitin ligase activator of NFKB 1): involved in, IGI with Prkn (occurs in primary neuron (sensu Teleostei)) PMID:24898855
- Spart (spartin): acts upstream of or within, ISO

Genes annotated directly: involved in, ISS; IEA; ISO (5):
Slc4a11, Bak1, Sod1, Ccn6, Prelid1

Genes annotated directly: involved in, IEA; ISO (8):
- Bcl2l1 (BCL2-like 1)
- Oprd1 (opioid receptor, delta 1)
- Park7 (Parkinson disease (autosomal recessive, early onset) 7)
- Pink1 (PTEN induced putative kinase 1)
- Ppa2 (pyrophosphatase (inorganic) 2)
- Prdx3 (peroxiredoxin 3)
- Pycr1 (pyrroline-5-carboxylate reductase 1)
- Stox1 (storkhead box 1)

Shown not to apply (1):
- Bax : acts upstream of or within, IDA PMID:14614769

Further genes annotated to more specific terms (57):
Kdr, Col6a1, Trpv1, Oga, Parp1, Gclc, Ctns, Fzd9, Mtch2, Pip5kl1, Hnf1a, Gclm, Hsh2d, Vcp, Dcn, Alb, Tmem135, Alox12, Atp5if1, Mllt11, Mfn1, Slc25a27, Adcy10, Mtln, Akt1,
Abcd1, Bok, Kcnq3, Rnf122, Pmaip1, Tspo, Lrrk2, Ppp2r3c, Rack1, Cdkn2a, Bad, Bnip3l, Rbfox2, Myoc, Ngfr, Nnt, Ppif, Casp1, Got1, Cck, Src, Prkce, Bid, Myc, Mfn2,
P2rx7, Ndufc2, Arl6ip5, Gsk3b, Bnip3, Kcnq2, Mapt

GO term: regulation of mitochondrial membrane potential
Any process that modulates the establishment or extent of the mitochondrial membrane potential, the electric potential existing across the mitochondrial membrane arising from charges in the membrane itself and from the charges present in the media on either side of the membrane.
Identifier: GO:0051881
Parent terms: is a regulation of membrane potential
Child terms with annotated genes: negative regulation of mitochondrial membrane potential (14); positive regulation of mitochondrial membrane potential (16); mitochondrial depolarization (8); regulation of mitochondrial depolarization (24)
